Organism: Homo sapiens
Source: Rat Genome Database disease ontology annotations
Evidence codes: EXP inferred from experiment; IAGP association of genotype and phenotype; IEP expression pattern; ISO sequence orthology

Genes annotated directly (13):
- KCNQ1 (potassium voltage-gated channel subfamily Q member 1): ISO PMID:18587108
- CTNNB1 (catenin beta 1): exacerbates, IEP PMID:19369517
- GATA3 (GATA binding protein 3): EXP from CTD PMID:27315767
- MUC5AC (mucin 5AC, oligomeric mucus/gel-forming): IEP PMID:12612884
- TFF3 (trefoil factor 3): IEP PMID:12612884
- NOD2 (nucleotide binding oligomerization domain containing 2): IAGP PMID:20230816
- AXIN2 (axin 2): ISO PMID:16488995
- EGF (epidermal growth factor): EXP from CTD PMID:26390243
- RAG2 (recombination activating 2): EXP from CTD PMID:27315767
- IL13 (interleukin 13): EXP from CTD PMID:21203431
- PDX1 (pancreatic and duodenal homeobox 1): ISO PMID:17003479
- BCL2 (BCL2 apoptosis regulator): EXP from CTD PMID:12704018
- CA9 (carbonic anhydrase 9): IEP PMID:17429140

Further genes annotated to more specific terms (75):
- IL2 (interleukin 2)
- IL18 (interleukin 18)
- IL1B (interleukin 1 beta)
- MMP2 (matrix metallopeptidase 2)
- C2 (complement C2)
- ITGAV (integrin subunit alpha V)
- MMP9 (matrix metallopeptidase 9)
- GLI1 (GLI family zinc finger 1)
- PTCH1 (patched 1)
- PPARG (peroxisome proliferator activated receptor gamma)
- CCR3 (C-C motif chemokine receptor 3)
- TNFAIP6 (TNF alpha induced protein 6)
- SMO (smoothened, frizzled class receptor)
- IGF1R (insulin like growth factor 1 receptor)
- PECAM1 (platelet and endothelial cell adhesion molecule 1)
- FGF2 (fibroblast growth factor 2)
- EPHA2 (EPH receptor A2)
- STAT3 (signal transducer and activator of transcription 3)
- SERPINE1 (serpin family E member 1)
- TEK (TEK receptor tyrosine kinase)
- LOXL1 (lysyl oxidase like 1)
- CCL2 (C-C motif chemokine ligand 2)
- CCR5 (C-C motif chemokine receptor 5)
- HLA-B (major histocompatibility complex, class I, B)
- F7 (coagulation factor VII)
- LEP (leptin)
- SPP1 (secreted phosphoprotein 1)
- HTRA1 (HtrA serine peptidase 1)
- IL17A (interleukin 17A)
- CLU (clusterin)
- TNFSF10 (TNF superfamily member 10)
- CCR2 (C-C motif chemokine receptor 2)
- KDR (kinase insert domain receptor)
- ICAM1 (intercellular adhesion molecule 1)
- LRP1 (LDL receptor related protein 1)
- TLR2 (toll like receptor 2)
- VEGFB (vascular endothelial growth factor B)
- TNF (tumor necrosis factor)
- MUC4 (mucin 4, cell surface associated)
- SERPINF1 (serpin family F member 1)
- C5 (complement C5)
- TYMP (thymidine phosphorylase)
- CD36 (CD36 molecule (CD36 blood group))
- ELN (elastin)
- IL10 (interleukin 10)
- MMP13 (matrix metallopeptidase 13)
- CX3CR1 (C-X3-C motif chemokine receptor 1)
- BMP4 (bone morphogenetic protein 4)
- BMI1 (BMI1 proto-oncogene, polycomb ring finger)
- VEGFA (vascular endothelial growth factor A)
- DLL4 (delta like canonical Notch ligand 4)
- ADIPOQ (adiponectin, C1Q and collagen domain containing)
- AGTR1 (angiotensin II receptor type 1)
- NRL (neural retina leucine zipper)
- JAM3 (junctional adhesion molecule 3)
- NF1 (neurofibromin 1)
- FAS (Fas cell surface death receptor)
- HIF1A (hypoxia inducible factor 1 subunit alpha)
- AOC3 (amine oxidase copper containing 3)
- IL1RN (interleukin 1 receptor antagonist)
- FLT1 (fms related receptor tyrosine kinase 1)
- TYR (tyrosinase)
- IL6 (interleukin 6)
- CTCF (CCCTC-binding factor)
- CRP (C-reactive protein)
- HGF (hepatocyte growth factor)
- DDR2 (discoidin domain receptor tyrosine kinase 2)
- CFB (complement factor B)
- IKBKB (inhibitor of nuclear factor kappa B kinase subunit beta)
- AGT (angiotensinogen)
- MTOR (mechanistic target of rapamycin kinase)
- CFH (complement factor H)
- SOD1 (superoxide dismutase 1)
- CTH (cystathionine gamma-lyase)
- NDP (norrin cystine knot growth factor NDP)

Disease: Metaplasia
A condition in which there is a change of one adult cell type to another similar adult cell type.
Identifier: DOID:9000156
Parent terms: is a Pathologic Processes
Child terms with annotated genes: Neovascularization, Pathologic (75)
